# protein degradation pathway via the 'core' 20S proteasome pathway

Organism: Rattus norvegicus
Source: Rat Genome Database Pathway Ontology annotations
Evidence codes: ISS sequence or structural similarity

The 'core' 20S proteasome degrades oxidized and/or unfolded proteins in an ATP and ubiquitin independent manner. The association with the 19S regulatory cap yields the 26S proteasome which has substrate selectivity and ATP and ubiquitin-dependent activity.

Genes annotated directly (1):
- Psmb2 (proteasome 20S subunit beta 2): ISS PMID:10436176

Identifier: PW:0000414
Parent terms: is a protein degradation pathway
